# negative regulation of proteasomal ubiquitin-dependent protein catabolic process

Organism: Bos taurus
Source: Gene Ontology annotations
Aspect: biological process
Evidence codes: IBA biological aspect of ancestor; IEA electronic annotation; ISS sequence or structural similarity

Any process that stops, prevents, or reduces the frequency, rate or extent of the breakdown of a protein or peptide by hydrolysis of its peptide bonds, initiated by the covalent attachment of ubiquitin, and mediated by the proteasome.

Genes annotated directly (6):
- FHIT (fragile histidine triad diadenosine triphosphatase): involved in, ISS; IBA
- HSP90AB1 (heat shock protein 90 alpha family class B member 1): involved in, ISS
- N4BP1 (NEDD4 binding protein 1): involved in, IBA; IEA
- RPL11 (ribosomal protein L11): involved in, ISS
- TRIM39 (tripartite motif containing 39): involved in, IBA; IEA
- UBXN1 (UBX domain protein 1): involved in, ISS; IBA; IEA

Genes annotated directly: involved in, IEA (18):
- GIPC1 (GIPC PDZ domain containing family member 1)
- USP5 (ubiquitin specific peptidase 5)
- USP38 (ubiquitin specific peptidase 38)
- TTC36 (tetratricopeptide repeat domain 36)
- OGT (O-linked N-acetylglucosamine (GlcNAc) transferase)
- RYBP (RING1 and YY1 binding protein)
- BAG6 (BAG cochaperone 6)
- NOP53 (NOP53 ribosome biogenesis factor)
- CSNK2B (casein kinase 2 beta)
- CAMLG (calcium modulating ligand)
- DDRGK1 (DDRGK domain containing 1)
- TAF9 (TATA-box binding protein associated factor 9)
- MAP1A (microtubule associated protein 1A)
- UCHL5 (ubiquitin C-terminal hydrolase L5)
- CSNK2A2 (casein kinase 2 alpha 2)
- BAG5 (BAG cochaperone 5)
- CBX4 (chromobox 4)
- WAC (WW domain containing adaptor with coiled-coil)

Further genes annotated to more specific terms (2):
STYX, KAT2A

Identifier: GO:0032435
Synonyms: down regulation of proteasomal ubiquitin-dependent protein catabolic process; down-regulation of proteasomal ubiquitin-dependent protein catabolic process; downregulation of proteasomal ubiquitin-dependent protein catabolic process
Parent terms: is a regulation of proteasomal ubiquitin-dependent protein catabolic process; is a negative regulation of proteasomal protein catabolic process; is a negative regulation of ubiquitin-dependent protein catabolic process
Regulates: negatively regulates proteasome-mediated ubiquitin-dependent protein catabolic process
Child terms with annotated genes: negative regulation of SCF-dependent proteasomal ubiquitin-dependent catabolic process (2)
